GO term: protein neddylation
Species: Candidozyma auris
Database: Gene Ontology annotations
Description: Covalent attachment of the ubiquitin-like protein NEDD8 (RUB1) to another protein.
Identifier: GO:0045116
Synonyms: RUB1-protein conjugation
Parent terms: is a protein modification by small protein conjugation
Aspect: biological process
Evidence codes: IEA electronic annotation

Genes annotated directly (1):
- CJI97_000517: acts upstream of or within, IEA
